axon morphology variant WBPhenotype:0000180
Caenorhabditis elegans, WormEnrichr library Phenotypes WormBase 2018

Set type: genes associated with a phenotype

Genes (21):
egl-46, hlh-8, sek-1, egl-2, hmr-1, egl-45, egl-44, gcy-22, unc-76, gex-3, unc-13, unc-33, unc-104, unc-25, rga-8, gsk-3, hst-6, pag-1, unc-75, unc-43, tba-1
